Organism: Homo sapiens
Source: Enrichr library PFOCR Pathways 2023
Set type: genes read from a pathway figure of a published paper
Resource: https://pfocr.wikipathways.org/

Genes (9):
- CDH1 (cadherin 1)
- CDH2 (cadherin 2)
- GRB2 (growth factor receptor bound protein 2)
- MTOR (mechanistic target of rapamycin kinase)
- BMPR2 (bone morphogenetic protein receptor type 2)
- MMP2 (matrix metallopeptidase 2)
- BMP7 (bone morphogenetic protein 7)
- TRAF6 (TNF receptor associated factor 6)
- TGFB1 (transforming growth factor beta 1)

Set: PMC4590954 F5
Study: PMC4590954
